Organism: Rattus norvegicus
Source: miEAA, GO Annotations indirect mature

microRNAs (2):
- rno-miR-27a-3p
- rno-miR-27a-5p

microRNA set: positive regulation of fatty acid oxidation (GO:0046321)
